DCAF8L1 (Homo sapiens): relations recorded in curated interaction databases

DCAF8L1 interacts with CUL7 (BioGRID) [PMID 31343991]; DCAF8 (IntAct/BioGRID) [PMID 28514442, 33961781].